LMNA (Homo sapiens): relations recorded in curated interaction databases (part 2 of 2)

LMNA interacts with NUP35 (IntAct/BioGRID) [PMID 29568061, 34079125]; NUP37 (IntAct/BioGRID) [PMID 29568061]; NUP43 (IntAct/BioGRID) [PMID 29568061]; NUP50 (IntAct/BioGRID) [PMID 22412018, 24927568, 29568061, 32344865, 34079125]; NUP85 (IntAct/BioGRID) [PMID 29568061]; NUP93 (BioGRID) [PMID 32344865]; NUP98 (IntAct/BioGRID) [PMID 22412018, 24927568, 29568061, 32344865, 34079125]; NUPR1 (BioGRID) [PMID 32780723]; NXF1 (BioGRID) [PMID 22658674]; NYAP1 (IntAct/BioGRID) [PMID 30021884]; OBSL1 (BioGRID) [PMID 24711643]; OGT (BioGRID) [PMID 32994395]; OLA1 (BioGRID) [PMID 34079125]; ORC2 (BioGRID) [PMID 22412018]; ORMDL1 (BioGRID) [PMID 24623722]; ORMDL3 (BioGRID) [PMID 24623722]; OSBPL8 (BioGRID) [PMID 24623722]; OSTCP1 (BioGRID) [PMID 24623722]; OSTF1 (BioGRID) [PMID 24623722]; PAGE4 (BioGRID) [PMID 32698014]; PAIP1 (BioGRID) [PMID 32344865]; PAK5 (BioGRID) [PMID 31219614]; PALB2 (IntAct) [PMID 22193777]; PALD1 (IntAct/BioGRID) [PMID 30021884]; PAPOLA (BioGRID) [PMID 22412018].
LMNA interacts with PAQR5 (BioGRID) [PMID 24623722]; PARN (BioGRID) [PMID 32344865]; PARP1 (IntAct/BioGRID/HPRD) [PMID 14759373, 22412018, 25948554, 29568061, 30419336, 35831314]; PARPBP (BioGRID) [PMID 24623722]; PASK (IntAct) [PMID 21418524]; PATZ1 (IntAct) [PMID 32814053]; PCBP1 (BioGRID/HPRD) [PMID 16248985, 19727227, 22412018, 26344197, 27684187]; PCDH7 (BioGRID) [PMID 36762613]; PCGF2 (BioGRID) [PMID 16248985]; PCMT1 (IntAct/BioGRID) [PMID 22412018, 29568061]; PCNA (BioGRID) [PMID 24623722, 27676213, 29753763, 30419336]; PCNP (BioGRID) [PMID 22412018]; PCYT1A (IntAct/BioGRID) [PMID 29568061, 32344865, 34079125]; PDAP1 (BioGRID) [PMID 22412018, 35831314]; PDCD10 (BioGRID) [PMID 32344865]; PDCD11 (IntAct/BioGRID) [PMID 30021884, 32344865]; PDCD4 (IntAct/BioGRID) [PMID 30021884]; PDCD5 (BioGRID) [PMID 22412018]; PDCD6 (BioGRID) [PMID 32344865]; PDE6D (BioGRID) [PMID 33961781]; PDHA1 (IntAct/BioGRID) [PMID 29128334]; PDLIM3 (BioGRID) [PMID 22412018]; PDLIM5 (BioGRID) [PMID 35831314]; PELI1 (IntAct/BioGRID) [PMID 32296183]; PER2 (BioGRID) [PMID 35122331].
LMNA interacts with PERM1 (BioGRID) [PMID 24623722]; PEX11B (BioGRID) [PMID 32344865]; PEX3 (BioGRID) [PMID 34079125]; PGAM1 (BioGRID) [PMID 35271311]; PGAM5 (IntAct/BioGRID) [PMID 29568061]; PGK1 (BioGRID) [PMID 34079125, 35271311]; PGLS (BioGRID) [PMID 32344865]; PGR (IntAct) [PMID 33846359]; PGRMC1 (BioGRID) [PMID 34079125]; PGRMC2 (IntAct/BioGRID) [PMID 22412018, 24927568, 29568061, 34079125]; PHAX (IntAct/BioGRID) [PMID 29568061]; PHB1 (BioGRID) [PMID 19725029, 25948554]; PHB2 (BioGRID) [PMID 25948554]; PHGDH (IntAct) [PMID 28877994]; PHIP (IntAct/BioGRID) [PMID 30021884]; PIAS1 (IntAct/BioGRID) [PMID 32814053, 34537242]; PIAS2 (IntAct/BioGRID) [PMID 24623722, 29568061, 34079125]; PIAS4 (BioGRID) [PMID 34079125]; PIH1D1 (BioGRID) [PMID 28515276]; PIK3R2 (BioGRID) [PMID 24623722]; PIM3 (IntAct/BioGRID) [PMID 32707033]; PINK1 (BioGRID) [PMID 31300519]; PINX1 (BioGRID) [PMID 34079125]; PIPOX (HPRD) [PMID 16212417]; PITPNB (BioGRID) [PMID 32344865].
LMNA interacts with PKD2 (BioGRID) [PMID 24623722]; PKMYT1 (BioGRID) [PMID 34079125]; PKP3 (BioGRID) [PMID 32344865]; PLCG1 (BioGRID) [PMID 35831314]; PLD3 (BioGRID) [PMID 32344865]; PLEKHA4 (BioGRID) [PMID 31091453]; PLEKHA7 (IntAct) [PMID 28877994]; PLEKHG3 (BioGRID) [PMID 32203420]; PLLP (BioGRID) [PMID 24623722]; PLOD2 (BioGRID) [PMID 35831314]; PLP1 (BioGRID) [PMID 24623722]; PLP2 (BioGRID) [PMID 24623722]; PLPP4 (BioGRID) [PMID 24623722]; PML (BioGRID) [PMID 22412018, 30419336, 34795231]; PMM2 (BioGRID) [PMID 32344865]; PMP22 (BioGRID) [PMID 24623722]; PMS2 (BioGRID) [PMID 22939629]; PNKP (BioGRID) [PMID 24623722]; PNLIPRP1 (BioGRID) [PMID 24623722]; POLK (IntAct/BioGRID) [PMID 30021884]; POLR2A (BioGRID) [PMID 30419336]; POLR2E (HPRD) [PMID 16212417]; POLR3C (IntAct/BioGRID) [PMID 29568061]; POLR3F (HPRD) [PMID 16248985]; POM121 (IntAct/BioGRID) [PMID 22412018, 24927568, 29568061, 32344865, 34079125].
LMNA interacts with POM121C (IntAct/BioGRID) [PMID 22412018, 24927568, 29568061, 32344865, 34079125]; PPA1 (BioGRID) [PMID 35271311]; PPARD (IntAct) [PMID 32814053]; PPCS (BioGRID) [PMID 32344865]; PPIE (BioGRID) [PMID 27684187]; PPIL1 (IntAct/BioGRID) [PMID 29568061]; PPIL2 (IntAct/BioGRID) [PMID 29568061, 34079125]; PPIL3 (IntAct/BioGRID) [PMID 29568061, 35271311]; PPIL4 (IntAct/BioGRID) [PMID 29568061, 34079125]; PPM1G (BioGRID) [PMID 22412018]; PPME1 (BioGRID) [PMID 26499835]; PPP1CC (BioGRID) [PMID 17683050, 25948554]; PRC1 (BioGRID) [PMID 31586073]; PRDX6 (BioGRID) [PMID 35271311]; PRELID3A (BioGRID) [PMID 24623722]; PRIM1 (IntAct/BioGRID) [PMID 29568061]; PRKACA (BioGRID) [PMID 32344865]; PRKACB (BioGRID) [PMID 32344865, 34244791]; PRKCA (BioGRID/HPRD) [PMID 12112001]; PRKDC (IntAct/DIP/BioGRID) [PMID 21346760, 35831314]; PRKN (BioGRID) [PMID 24244333, 35256949, 35509820]; PRMT1 (BioGRID) [PMID 34728620]; PRNP (BioGRID) [PMID 24623722]; PRORP (BioGRID) [PMID 32344865]; PRPF19 (BioGRID) [PMID 25948554].
LMNA interacts with PRPF38A (IntAct/BioGRID) [PMID 29568061]; PRPF6 (BioGRID) [PMID 25948554, 34133714]; PRPF8 (BioGRID) [PMID 28515276]; PRR14 (BioGRID) [PMID 32344865, 34079125]; PSIP1 (IntAct/BioGRID) [PMID 29568061, 34079125]; PSMA7 (BioGRID) [PMID 35271311]; PSMD10 (BioGRID) [PMID 22863883]; PSMD14 (BioGRID) [PMID 30745168]; PSMD5 (BioGRID) [PMID 32344865]; PSMD6 (IntAct/BioGRID) [PMID 29568061, 35831314]; PSMD7 (IntAct/BioGRID) [PMID 29568061]; PSME1 (BioGRID) [PMID 35831314]; PSME3IP1 (BioGRID) [PMID 22412018]; PTEN (BioGRID) [PMID 29117568]; PTGES2 (BioGRID) [PMID 32344865]; PTPN1 (IntAct/BioGRID) [PMID 29568061, 34079125]; PTPN2 (BioGRID) [PMID 34079125]; PTPN9 (BioGRID) [PMID 24623722]; PTPRR (IntAct/BioGRID) [PMID 31980649]; PUM3 (BioGRID) [PMID 32344865]; PUS7 (BioGRID) [PMID 34079125]; PXN (BIND) [PMID 15163412]; PYGM (IntAct/BioGRID) [PMID 23414517]; RAB1A (BioGRID) [PMID 35831314]; RAB27B (BioGRID) [PMID 32344865].
LMNA interacts with RAB34 (BioGRID) [PMID 32344865]; RAB35 (BioGRID) [PMID 32344865]; RAB5A (BioGRID) [PMID 32344865]; RAB7A (BioGRID) [PMID 34079125]; RABAC1 (BioGRID) [PMID 24623722]; RABL3 (IntAct/BioGRID) [PMID 29568061]; RACGAP1 (IntAct/BioGRID) [PMID 29568061]; RAD50 (IntAct/BioGRID) [PMID 29568061]; RAD51 (IntAct) [PMID 22193777]; RAD52 (BioGRID) [PMID 30419336]; RADX (IntAct/BioGRID) [PMID 29568061]; RAE1 (IntAct/BioGRID) [PMID 29568061]; RAI1 (BioGRID) [PMID 32344865, 34079125]; RALBP1 (IntAct/BioGRID) [PMID 31980649]; RALY (BioGRID) [PMID 25948554]; RAN (BioGRID) [PMID 35271311]; RANBP1 (BioGRID) [PMID 35271311]; RANBP2 (BioGRID) [PMID 22412018]; RANBP9 (BioGRID) [PMID 24623722]; RANGAP1 (BioGRID) [PMID 22412018]; RAP1GDS1 (BioGRID) [PMID 32344865]; RAPGEF2 (BioGRID) [PMID 25332235]; RARA (BioGRID) [PMID 25948554, 35831314]; RB1 (BIND/IntAct/BioGRID/HPRD) [PMID 8278403, 12475961, 29997244, 30419336, 31467278, 35831314]; RBBP4 (BioGRID) [PMID 19734887, 25948554].
LMNA interacts with RBBP7 (BioGRID) [PMID 30419336]; RBFOX1 (IntAct) [PMID 32814053]; RBFOX2 (BioGRID) [PMID 34133714]; RBM10 (BioGRID) [PMID 22412018]; RBM14 (IntAct/BioGRID) [PMID 29568061]; RBM22 (BioGRID) [PMID 34079125]; RBM33 (IntAct/BioGRID) [PMID 29568061]; RBM39 (BioGRID) [PMID 28302793]; RBM6 (IntAct/BioGRID) [PMID 29568061, 34079125]; RBMX (BioGRID) [PMID 32344865]; RBPJ (BioGRID) [PMID 30419336]; RECQL4 (BioGRID) [PMID 29229926]; REEP6 (BioGRID) [PMID 24623722]; RETSAT (BioGRID) [PMID 32344865]; REXO4 (BioGRID) [PMID 34079125]; RFC1 (BioGRID) [PMID 34079125]; RFC2 (BioGRID) [PMID 32344865]; RFXANK (IntAct/BioGRID) [PMID 25752541]; RGPD5 (BioGRID) [PMID 34079125]; RGPD6 (BioGRID) [PMID 34079125]; RGS18 (BioGRID) [PMID 24623722]; RHAG (BioGRID) [PMID 24623722]; RHOC (BioGRID) [PMID 32344865]; RHPN1 (IntAct) [PMID 32814053]; RIF1 (BioGRID) [PMID 22412018, 32344865].
LMNA interacts with RIOK2 (IntAct/BioGRID) [PMID 32707033]; RMDN2 (BioGRID) [PMID 24623722]; RNF113A (IntAct/BioGRID) [PMID 22412018, 29568061, 32344865, 35819319]; RNF123 (BioGRID) [PMID 29676528]; RNF138 (IntAct) [PMID 32814053]; RNF20 (BioGRID) [PMID 35831314]; RNF213 (IntAct/BioGRID) [PMID 30833792]; RNF4 (BioGRID) [PMID 29180619]; RNF8 (BioGRID) [PMID 35831895]; RNPS1 (BioGRID) [PMID 25948554]; ROCK1 (BioGRID) [PMID 35831314]; ROCK2 (BioGRID) [PMID 22863883, 35831314]; RP9 (BioGRID) [PMID 32344865]; RPA1 (IntAct/BioGRID) [PMID 26344197, 29568061, 34079125]; RPA2 (IntAct/BioGRID) [PMID 29568061]; RPA3 (IntAct/BioGRID) [PMID 29568061]; RPF2 (BioGRID) [PMID 25948554]; RPL11 (BioGRID) [PMID 25948554]; RPL5 (BioGRID) [PMID 25948554]; RPL6 (BioGRID) [PMID 25948554]; RPN1 (IntAct/BioGRID) [PMID 28877994, 34079125]; RPN2 (BioGRID) [PMID 34079125]; RPRD1B (IntAct) [PMID 28877994]; RPRM (BioGRID) [PMID 24623722]; RPS2 (BioGRID) [PMID 25948554].
LMNA interacts with RPS25 (BioGRID) [PMID 25948554]; RPS3A (BioGRID) [PMID 25948554]; RPS4X (IntAct) [PMID 32814053]; RPS6 (BioGRID) [PMID 25948554]; RPS7 (BioGRID) [PMID 25948554]; RPSA (IntAct) [PMID 28877994]; RRBP1 (IntAct) [PMID 28877994]; RRM2 (BioGRID) [PMID 32344865]; RRP1 (BioGRID) [PMID 32344865]; RRP12 (BioGRID) [PMID 32344865]; RRP8 (BioGRID) [PMID 35271311]; RRP9 (IntAct/BioGRID) [PMID 30021884]; RSF1 (BioGRID) [PMID 34079125]; RSL1D1 (BioGRID) [PMID 25948554]; RSPRY1 (IntAct) [PMID 28877994]; RTF1 (IntAct/BioGRID) [PMID 29568061]; RTN1 (BioGRID) [PMID 24623722]; RTN3 (BioGRID) [PMID 24623722]; RTN4 (BioGRID) [PMID 24623722]; RTRAF (BioGRID) [PMID 32344865]; RUFY4 (IntAct) [PMID 32814053]; RUNX1 (BioGRID) [PMID 28533407]; RUSF1 (BioGRID) [PMID 24623722]; RUVBL1 (BioGRID) [PMID 22412018]; RYBP (IntAct) [PMID 32814053].
LMNA interacts with SAAL1 (BioGRID) [PMID 32344865]; SACM1L (BioGRID) [PMID 24623722]; SAFB (IntAct) [PMID 28877994]; SAP130 (BioGRID) [PMID 35831314]; SAP18 (BioGRID) [PMID 25948554]; SAP30BP (BioGRID) [PMID 22412018]; SBDS (BioGRID) [PMID 24623722]; SCARA3 (BioGRID) [PMID 24623722]; SCARB2 (BioGRID) [PMID 24623722]; SCARNA22 (BioGRID) [PMID 22751105]; SCFD1 (IntAct/BioGRID) [PMID 29568061]; SCML2 (BioGRID) [PMID 22412018]; SCO1 (BioGRID) [PMID 32344865]; SDC4 (IntAct) [PMID 28877994]; SDCBP (BioGRID) [PMID 22412018]; SDHA (IntAct/BioGRID) [PMID 29128334]; SEC13 (IntAct/BioGRID) [PMID 28877994, 29568061]; SEC16A (IntAct/BioGRID) [PMID 29568061]; SEC22A (BioGRID) [PMID 24623722]; SEC22B (BioGRID) [PMID 24623722, 32344865, 34079125]; SEC23A (IntAct) [PMID 28877994]; SEC23B (IntAct) [PMID 28877994]; SEC24C (IntAct) [PMID 28877994]; SEC61B (BioGRID) [PMID 34079125]; SEC63 (BioGRID) [PMID 32344865, 34079125].
LMNA interacts with SEH1L (IntAct/BioGRID) [PMID 28877994, 29568061]; SELENOK (BioGRID) [PMID 24623722]; SEMA7A (IntAct) [PMID 28877994]; SENP1 (IntAct/BioGRID) [PMID 22412018, 24927568, 29568061, 32344865, 34079125]; SENP2 (BioGRID) [PMID 24623722]; SENP6 (IntAct/BioGRID) [PMID 22412018, 29568061, 34079125]; SEPHS1 (IntAct) [PMID 28877994]; SEPTIN2 (IntAct) [PMID 28877994]; SEPTIN7 (IntAct) [PMID 28877994]; SERP1 (BioGRID) [PMID 24623722]; SERP2 (BioGRID) [PMID 24623722]; SERPINB9 (BioGRID) [PMID 32344865]; SERPINE1 (BioGRID) [PMID 24623722]; SERPINH1 (IntAct) [PMID 28877994]; SET (IntAct/HPRD) [PMID 14759373, 16212417, 28877994]; SETD1A (IntAct) [PMID 28877994]; SF1 (IntAct/BioGRID) [PMID 22412018, 28877994]; SF3B1 (BioGRID) [PMID 25948554]; SF3B3 (BioGRID) [PMID 22939629, 26344197]; SFPQ (IntAct/BioGRID) [PMID 25948554, 28877994]; SFT2D2 (BioGRID) [PMID 24623722]; SFTPC (BioGRID) [PMID 24623722]; SGF29 (IntAct) [PMID 28877994]; SGMS2 (BioGRID) [PMID 24623722]; SGTA (IntAct) [PMID 28877994].
LMNA interacts with SH3GL1 (IntAct) [PMID 28877994]; SH3KBP1 (IntAct) [PMID 28877994]; SH3RF2 (BioGRID) [PMID 24623722]; SHKBP1 (IntAct) [PMID 28877994]; SHMT2 (BioGRID) [PMID 22658674]; SIAH1 (BioGRID) [PMID 24623722]; SIPA1L3 (IntAct) [PMID 28877994]; SIRT1 (BioGRID) [PMID 30419336]; SIRT6 (BioGRID) [PMID 24169447, 30419336, 34244565]; SIRT7 (BioGRID) [PMID 22586326]; SKIC8 (IntAct) [PMID 32814053]; SLBP (IntAct) [PMID 28877994]; SLC13A3 (BioGRID) [PMID 24623722]; SLC16A11 (IntAct) [PMID 28666119]; SLC1A1 (BioGRID) [PMID 24623722]; SLC25A1 (BioGRID) [PMID 27684187]; SLC25A5 (BioGRID) [PMID 22939629]; SLC25A6 (BioGRID) [PMID 22939629]; SLC26A4-AS1 (BioGRID) [PMID 32939012]; SLC2A5 (BioGRID) [PMID 24623722]; SLC30A1 (BioGRID) [PMID 32344865]; SLC30A2 (BioGRID) [PMID 24623722]; SLC30A3 (BioGRID) [PMID 24623722]; SLC30A8 (BioGRID) [PMID 24623722]; SLC33A1 (BioGRID) [PMID 34079125].
LMNA interacts with SLC35A1 (BioGRID) [PMID 24623722]; SLC35A4 (BioGRID) [PMID 24623722]; SLC35B2 (BioGRID) [PMID 24623722]; SLC35B4 (BioGRID) [PMID 24623722]; SLC38A7 (BioGRID) [PMID 24623722]; SLC41A2 (BioGRID) [PMID 24623722]; SLC5A8 (BioGRID) [PMID 33961781]; SLC7A1 (BioGRID) [PMID 24623722]; SLFN11 (BioGRID) [PMID 33536335]; SLFN12 (IntAct) [PMID 32814053]; SLN (BioGRID) [PMID 24623722]; SLU7 (BioGRID) [PMID 24623722, 34079125]; SMAD1 (BioGRID) [PMID 24623722]; SMAD3 (HPRD) [PMID 15527767]; SMARCA5 (BioGRID) [PMID 22412018]; SMC1A (BioGRID) [PMID 30419336]; SMCHD1 (IntAct/BioGRID) [PMID 29568061]; SMCO4 (BioGRID) [PMID 24623722]; SMG1 (IntAct) [PMID 19417104]; SMIM11 (BioGRID) [PMID 24623722]; SMN1 (IntAct) [PMID 28877994]; SMN2 (IntAct) [PMID 28877994]; SMNDC1 (IntAct/BioGRID) [PMID 29568061]; SMPD4 (IntAct/BioGRID) [PMID 29568061, 32344865, 34079125]; SMTN (IntAct/BioGRID) [PMID 28877994, 29568061].
LMNA interacts with SMURF1 (BioGRID) [PMID 20804422]; SMURF2 (BioGRID) [PMID 29405587]; SMYD5 (BioGRID) [PMID 32344865]; SNAI1 (IntAct) [PMID 21952048]; SNORC (BioGRID) [PMID 24623722]; SNRNP40 (BioGRID) [PMID 25948554]; SNRNP70 (IntAct) [PMID 28877994]; SNRPD1 (BioGRID) [PMID 25948554, 32344865]; SNRPD2 (BioGRID) [PMID 25948554]; SNRPD3 (BioGRID) [PMID 25948554]; SNW1 (IntAct/BioGRID) [PMID 20467437, 28877994, 30419336, 32814053, 35831314]; SNX9 (IntAct) [PMID 28877994]; SOD1 (IntAct/BioGRID) [PMID 29128334]; SORBS1 (IntAct) [PMID 28877994]; SORBS2 (IntAct) [PMID 28877994]; SPAG7 (IntAct/BioGRID) [PMID 29568061]; SPANXC (BioGRID) [PMID 24623722]; SPANXD (BioGRID) [PMID 24623722]; SPG21 (BioGRID) [PMID 24623722]; SPINT1 (IntAct) [PMID 28877994]; SPN (BioGRID) [PMID 24623722]; SPRED1 (IntAct) [PMID 32814053]; SPRED2 (IntAct) [PMID 32814053]; SPTA1 (BioGRID) [PMID 16889989]; SPTAN1 (IntAct/BioGRID) [PMID 28877994, 35831314].
LMNA interacts with SPTBN1 (IntAct) [PMID 28877994]; SPTLC1 (BioGRID) [PMID 32344865]; SQSTM1 (IntAct) [PMID 28877994]; SRC (IntAct) [PMID 28877994]; SREBF1 (BioGRID/HPRD) [PMID 11929849, 19727227]; SRPK2 (BioGRID) [PMID 26167880]; SRPRA (IntAct/BioGRID) [PMID 29568061, 34079125]; SRPRB (IntAct/BioGRID) [PMID 22412018, 29568061]; SRRM1 (BioGRID) [PMID 16159877, 25948554]; SRRM2 (IntAct/BioGRID) [PMID 16159877, 25948554, 28877994]; SRRT (IntAct) [PMID 28877994]; SRSF1 (BioGRID) [PMID 25948554]; SRSF3 (BioGRID) [PMID 25948554, 32344865]; SRSF4 (BioGRID) [PMID 25948554]; SRSF5 (BioGRID) [PMID 25948554]; SRSF9 (BioGRID) [PMID 25948554]; SSBP1 (IntAct/BioGRID) [PMID 29568061]; SSR1 (IntAct/BioGRID) [PMID 28877994, 34079125]; SSRP1 (BioGRID) [PMID 25948554]; STAC (IntAct/BioGRID) [PMID 18654987]; STAC2 (BioGRID) [PMID 24623722]; STAG1 (BioGRID) [PMID 31010829]; STAM2 (IntAct) [PMID 32814053]; STARD3 (BioGRID) [PMID 24623722]; STAU1 (BioGRID) [PMID 30948266].
LMNA interacts with STEEP1 (IntAct/BioGRID) [PMID 22412018, 29568061, 34079125]; STIM1 (IntAct/BioGRID) [PMID 29568061, 34079125]; STIP1 (BioGRID) [PMID 33239621]; STMN1 (BioGRID) [PMID 35271311]; STOML2 (IntAct) [PMID 28877994]; STON2 (IntAct) [PMID 28877994]; STT3B (BioGRID) [PMID 34079125]; STUB1 (IntAct) [PMID 32814053]; STX12 (BioGRID) [PMID 24623722]; STX3 (BioGRID) [PMID 24623722]; STX4 (BioGRID) [PMID 24623722]; STX5 (BioGRID) [PMID 24623722, 24927568, 32344865, 34079125]; STX6 (BioGRID) [PMID 24623722]; STX7 (BioGRID) [PMID 24623722]; STX8 (BioGRID) [PMID 24623722]; SUCLA2 (BioGRID) [PMID 32344865]; SUGP1 (IntAct/BioGRID) [PMID 22412018, 29568061, 34079125]; SUMO2 (BioGRID) [PMID 32786267]; SUN1 (IntAct/BioGRID) [PMID 24375709, 30419336, 32344865, 33961781, 34079125]; SUN2 (IntAct/BioGRID) [PMID 19933576, 22555292, 28514442, 30419336, 32344865, 33961781 and 1 more]; SUPT5H (IntAct/BioGRID) [PMID 22412018, 29568061]; SVIL (BioGRID) [PMID 20309963]; SYCE1 (IntAct/BioGRID) [PMID 24623722, 25910212, 33961781]; SYNC (BioGRID) [PMID 33961781]; SYNE1 (IntAct/BioGRID/HPRD) [PMID 11801724, 12163176].
LMNA interacts with SYNE2 (IntAct/BioGRID) [PMID 11801724, 12163176, 23977161]; SYNGR1 (BioGRID) [PMID 24623722]; SYPL1 (BioGRID) [PMID 24623722]; SYT6 (BioGRID) [PMID 24623722]; SYTL4 (IntAct/BioGRID) [PMID 30021884]; TAGLN2 (BioGRID) [PMID 22412018]; TAP1 (BioGRID) [PMID 24623722]; TBCK (IntAct/BioGRID) [PMID 32707033]; TBL2 (BioGRID) [PMID 32344865]; TBRG4 (BioGRID) [PMID 32344865]; TBX3 (BioGRID) [PMID 27684187]; TCEA2 (BioGRID) [PMID 24623722]; TCEANC (BioGRID) [PMID 24623722]; TCHH (IntAct/BioGRID) [PMID 30021884]; TDO2 (BioGRID) [PMID 24623722]; TDP2 (IntAct/BioGRID) [PMID 29568061]; TEAD1 (IntAct/BioGRID) [PMID 29568061, 32344865]; TEAD2 (BioGRID) [PMID 32344865]; TEAD3 (BioGRID) [PMID 32344865]; TEAD4 (BioGRID) [PMID 32344865]; TERF1 (IntAct) [PMID 32814053]; TEX14 (IntAct/BioGRID) [PMID 32707033]; TEX264 (BioGRID) [PMID 32344865, 34079125]; TFAM (IntAct/BioGRID) [PMID 29568061]; TFG (HPRD) [PMID 16212417].
LMNA interacts with TFIP11 (BioGRID) [PMID 22412018, 34133714]; TFRC (BioGRID) [PMID 24623722]; TGM2 (HPRD) [PMID 16212417]; THBD (BioGRID) [PMID 24623722]; THEM6 (BioGRID) [PMID 32344865]; THRAP3 (BioGRID) [PMID 22412018]; THUMPD1 (BioGRID) [PMID 32344865]; THUMPD3 (BioGRID) [PMID 35831314]; TIFAB (IntAct) [PMID 32101751]; TIMM13 (BioGRID) [PMID 32344865]; TIMM44 (BioGRID) [PMID 32344865]; TIPRL (BioGRID) [PMID 22412018]; TKFC (BioGRID) [PMID 32344865]; TM4SF20 (BioGRID) [PMID 24623722]; TM9SF1 (BioGRID) [PMID 32344865]; TM9SF2 (BioGRID) [PMID 32344865]; TMEM107 (BioGRID) [PMID 24623722]; TMEM109 (BioGRID) [PMID 24623722, 32344865]; TMEM11 (BioGRID) [PMID 24623722]; TMEM120B (BioGRID) [PMID 24623722]; TMEM128 (BioGRID) [PMID 24623722]; TMEM140 (BioGRID) [PMID 24623722]; TMEM14A (BioGRID) [PMID 24623722]; TMEM14B (BioGRID) [PMID 24623722]; TMEM14C (BioGRID) [PMID 24623722].
LMNA interacts with TMEM199 (BioGRID) [PMID 24623722, 34079125]; TMEM201 (BioGRID) [PMID 22412018, 24623722, 24927568, 32344865, 34079125]; TMEM203 (BioGRID) [PMID 24623722]; TMEM208 (BioGRID) [PMID 24623722]; TMEM209 (BioGRID) [PMID 32344865, 34079125]; TMEM214 (BioGRID) [PMID 32344865, 34079125]; TMEM218 (BioGRID) [PMID 24623722]; TMEM222 (BioGRID) [PMID 24623722]; TMEM230 (BioGRID) [PMID 22412018, 24623722]; TMEM234 (BioGRID) [PMID 24623722]; TMEM243 (BioGRID) [PMID 24623722]; TMEM267 (BioGRID) [PMID 24623722]; TMEM41A (BioGRID) [PMID 24623722]; TMEM41B (BioGRID) [PMID 32344865]; TMEM42 (BioGRID) [PMID 24623722]; TMEM43 (BioGRID) [PMID 24623722]; TMEM51 (BioGRID) [PMID 24623722]; TMEM54 (BioGRID) [PMID 24623722]; TMEM60 (BioGRID) [PMID 24623722]; TMEM65 (BioGRID) [PMID 24623722]; TMEM74 (BioGRID) [PMID 24623722]; TMEM86A (BioGRID) [PMID 24623722]; TMPO (IntAct/BioGRID/HPRD) [PMID 10984438, 12475961, 16247757, 16339967, 19727227, 22412018 and 8 more]; TMPRSS4 (BioGRID) [PMID 24623722]; TMSB10 (BioGRID) [PMID 35271311].
LMNA interacts with TMT1A (BioGRID) [PMID 34079125]; TMTC3 (BioGRID) [PMID 32344865]; TMX1 (BioGRID) [PMID 34079125]; TMX3 (BioGRID) [PMID 32344865]; TNF (BioGRID) [PMID 24623722]; TNFRSF10C (BioGRID) [PMID 24623722]; TNFSF12 (BioGRID) [PMID 24623722]; TNIP3 (IntAct) [PMID 32814053]; TNMD (BioGRID) [PMID 24623722]; TNPO3 (BioGRID) [PMID 32344865]; TNS1 (IntAct/BioGRID) [PMID 30021884]; TOP1 (BioGRID) [PMID 25948554]; TOP2A (BioGRID/HPRD) [PMID 14759373, 22412018, 34079125, 35831314]; TOP2B (BioGRID) [PMID 34079125]; TOR1A (BioGRID) [PMID 8324822]; TOR1AIP1 (IntAct/BioGRID/HPRD) [PMID 8324822, 16248985, 22412018, 24623722, 29568061, 32344865 and 1 more]; TOR1AIP2 (BioGRID) [PMID 32344865]; TOX4 (BioGRID) [PMID 22412018]; TP53 (IntAct/BioGRID) [PMID 25144556, 29568061, 30419336]; TP53BP1 (BioGRID) [PMID 28255090]; TPR (IntAct/BioGRID) [PMID 22412018, 29568061, 32344865]; TPT1 (IntAct) [PMID 27607350]; TPX2 (IntAct/BioGRID) [PMID 22412018, 29568061, 32344865, 34079125]; TRA2B (BioGRID) [PMID 25948554]; TRAM1L1 (BioGRID) [PMID 24623722].
LMNA interacts with TRAPPC3 (BioGRID) [PMID 32344865]; TRIM21 (BioGRID) [PMID 32051585]; TRIM25 (BioGRID) [PMID 29117863]; TRIM26 (BioGRID) [PMID 24623722]; TRIM28 (BioGRID) [PMID 22412018, 25948554]; TRIM37 (BioGRID) [PMID 33194618]; TRIM39 (BioGRID) [PMID 24623722]; TRIM6 (BioGRID) [PMID 31992359]; TRIM64 (BioGRID) [PMID 36229750]; TRIM67 (BioGRID) [PMID 36215168]; TRIM69 (IntAct) [PMID 32814053]; TRMT1L (BioGRID) [PMID 32344865]; TSGA10 (BioGRID) [PMID 24623722]; TSNARE1 (BioGRID) [PMID 24623722]; TSPAN2 (BioGRID) [PMID 24623722]; TSPAN33 (BioGRID) [PMID 24623722]; TSPAN7 (BioGRID) [PMID 24623722]; TSR1 (BioGRID) [PMID 34079125]; TTC39A (BioGRID) [PMID 33961781]; TTN (BioGRID) [PMID 25948554]; TUT7 (IntAct) [PMID 32814053]; TXN (BioGRID) [PMID 35831314]; TXNDC17 (BioGRID) [PMID 35271311]; TYMS (BioGRID) [PMID 32344865]; U2AF2 (BioGRID) [PMID 25948554].
LMNA interacts with U2SURP (BioGRID) [PMID 22412018]; UBA3 (BioGRID) [PMID 32344865]; UBE2I (BioGRID/HPRD) [PMID 16248985, 19596686, 34133714]; UBE2J1 (BioGRID) [PMID 34079125]; UBE2L6 (BioGRID) [PMID 27684187]; UBE2M (BioGRID) [PMID 22412018]; UBE2O (BioGRID) [PMID 36273042]; UBE2Q1 (BioGRID) [PMID 24623722]; UBQLN1 (BioGRID) [PMID 33277362]; UBQLN2 (BioGRID) [PMID 30442662]; UBQLNL (BioGRID) [PMID 24623722]; UBTF (BioGRID) [PMID 25948554]; UBXN1 (IntAct) [PMID 32814053]; UBXN7 (BioGRID) [PMID 34079125]; UCHL5 (BioGRID) [PMID 21800051]; UNC13D (BioGRID) [PMID 16248985]; UNC45A (BioGRID) [PMID 24623722]; UNC50 (BioGRID) [PMID 24623722]; UPK1B (BioGRID) [PMID 24623722]; URB2 (BioGRID/HPRD) [PMID 15265697]; URI1 (BioGRID) [PMID 27780869]; USE1 (BioGRID) [PMID 24623722, 32344865]; USP14 (BioGRID) [PMID 30425250]; USP15 (IntAct/BioGRID) [PMID 22412018, 32814053]; USP2 (BioGRID) [PMID 24623722].
LMNA interacts with USP20 (BioGRID) [PMID 24623722]; USP33 (BioGRID) [PMID 34079125]; USP54 (IntAct) [PMID 32814053]; USP7 (IntAct/BioGRID) [PMID 25925205, 29568061]; VAMP1 (BioGRID) [PMID 24623722]; VAMP2 (BioGRID) [PMID 24623722]; VAMP3 (BioGRID) [PMID 24623722]; VAMP4 (IntAct/BioGRID) [PMID 24623722, 30021884]; VAMP5 (BioGRID) [PMID 24623722]; VAPA (IntAct/BioGRID) [PMID 29568061, 34079125]; VAPB (IntAct/BioGRID) [PMID 29568061, 34079125]; VCAM1 (IntAct/BioGRID) [PMID 19738201, 22623428]; VCP (BioGRID) [PMID 23383273, 35562734]; VIRMA (BioGRID) [PMID 29507755]; VKORC1 (BioGRID) [PMID 24623722]; VMP1 (BioGRID) [PMID 24623722]; VRK2 (IntAct/BioGRID) [PMID 22412018, 29568061, 32344865, 34079125]; VSTM1 (BioGRID) [PMID 24623722]; VTI1B (BioGRID) [PMID 24623722]; WAPL (BioGRID) [PMID 31010829]; WASHC5 (BioGRID) [PMID 22863883]; WDR18 (BioGRID) [PMID 22939629]; WDR70 (IntAct/BioGRID) [PMID 22412018, 29568061, 32344865, 34079125]; WDR76 (BioGRID) [PMID 27248496, 31353912]; WFDC2 (BioGRID) [PMID 24623722].
LMNA interacts with WIZ (BioGRID) [PMID 34079125]; WRNIP1 (IntAct/BioGRID) [PMID 29568061, 32344865, 34079125]; WTAP (IntAct/BioGRID) [PMID 29507755]; WWOX (BioGRID) [PMID 22412018, 24927568]; XPNPEP1 (BioGRID) [PMID 32344865]; XRCC1 (IntAct/BioGRID) [PMID 29568061]; XRCC4 (IntAct/BioGRID) [PMID 30419336, 31548606]; XRCC5 (HPRD) [PMID 16212417]; XRCC6 (BioGRID) [PMID 22412018, 34079125]; YAP1 (BioGRID) [PMID 27684187]; YARS2 (BioGRID) [PMID 32344865]; YBX1 (BioGRID) [PMID 25948554]; YIPF1 (BioGRID) [PMID 24623722]; YIPF6 (BioGRID) [PMID 24623722]; YJU2 (BioGRID) [PMID 34079125]; YKT6 (IntAct/BioGRID) [PMID 22412018, 29568061, 34079125]; YTHDF3 (IntAct/BioGRID) [PMID 29568061]; YWHAQ (BioGRID) [PMID 15161933, 20618440]; YWHAZ (IntAct/BioGRID) [PMID 15161933, 20618440, 35831314]; YY1 (IntAct) [PMID 23531880]; ZBTB33 (BioGRID) [PMID 22412018]; ZBTB48 (IntAct) [PMID 32814053]; ZBTB7A (BioGRID) [PMID 26446488]; ZC2HC1C (BioGRID) [PMID 24623722]; ZC3H18 (BioGRID) [PMID 29298432].
LMNA interacts with ZDHHC15 (BioGRID) [PMID 24623722]; ZDHHC24 (BioGRID) [PMID 24623722]; ZFP2 (IntAct) [PMID 32814053]; ZFPM2 (IntAct) [PMID 32814053]; ZFYVE21 (BioGRID) [PMID 20890123]; ZKSCAN1 (IntAct/BioGRID) [PMID 29568061, 33961781]; ZKSCAN3 (IntAct/BioGRID) [PMID 29568061]; ZKSCAN4 (IntAct/BioGRID) [PMID 29568061, 34079125]; ZKSCAN8 (IntAct) [PMID 32814053]; ZMAT2 (IntAct/BioGRID) [PMID 29568061, 34079125]; ZMPSTE24 (IntAct/DIP) [PMID 23539603]; ZMYM6 (BioGRID) [PMID 24623722]; ZNF138 (BioGRID) [PMID 24623722]; ZNF148 (BioGRID) [PMID 34079125]; ZNF195 (BioGRID) [PMID 33961781]; ZNF20 (IntAct) [PMID 32814053]; ZNF239 (BioGRID/HPRD) [PMID 12409453]; ZNF25 (BioGRID) [PMID 24623722]; ZNF280C (BioGRID) [PMID 22412018, 34079125]; ZNF281 (IntAct/BioGRID) [PMID 29568061, 34079125]; ZNF3 (BioGRID) [PMID 24623722]; ZNF345 (IntAct) [PMID 32814053]; ZNF384 (BioGRID) [PMID 34079125]; ZNF436 (IntAct) [PMID 32814053]; ZNF439 (BioGRID) [PMID 24623722, 30419336].
LMNA interacts with ZNF440 (BioGRID) [PMID 24623722]; ZNF444 (IntAct/BioGRID) [PMID 32814053, 33961781]; ZNF488 (IntAct) [PMID 32814053]; ZNF490 (BioGRID) [PMID 24623722]; ZNF497 (IntAct) [PMID 32814053]; ZNF512B (BioGRID) [PMID 34079125]; ZNF564 (IntAct/BioGRID) [PMID 32296183]; ZNF569 (BioGRID) [PMID 24623722]; ZNF572 (IntAct) [PMID 32814053]; ZNF597 (IntAct) [PMID 32814053]; ZNF649 (IntAct) [PMID 32814053]; ZNF69 (BioGRID) [PMID 24623722]; ZNF691 (IntAct/BioGRID) [PMID 29568061]; ZNF724 (IntAct/BioGRID) [PMID 29568061]; ZNF830 (IntAct/BioGRID) [PMID 29568061]; ZNRF4 (BioGRID) [PMID 33961781]; ZRANB1 (BioGRID) [PMID 35944360]; ZRANB2 (IntAct/BioGRID) [PMID 29568061, 32344865]; ZSCAN12 (IntAct/BioGRID) [PMID 24623722, 32814053]; ZSCAN21 (BioGRID) [PMID 34079125]; ZSCAN22 (IntAct) [PMID 32814053]; ZW10 (BioGRID) [PMID 22863883].
LMNA is in a complex with ACTB (CORUM) [PMID 17620012]; BANF2 (CORUM) [PMID 17620012]; C1QBP (CORUM) [PMID 17620012]; CTCF (CORUM) [PMID 14759373]; EMD (CORUM) [PMID 17620012]; H1-1 (CORUM) [PMID 17620012]; H2AC18 (CORUM) [PMID 14759373]; H2AC19 (CORUM) [PMID 14759373]; H2AZ1 (CORUM) [PMID 14759373]; H3C1 (CORUM) [PMID 17620012]; H3C10 (CORUM) [PMID 17620012]; H3C11 (CORUM) [PMID 17620012]; H3C12 (CORUM) [PMID 17620012]; H3C2 (CORUM) [PMID 17620012]; H3C3 (CORUM) [PMID 17620012]; H3C4 (CORUM) [PMID 17620012]; H3C6 (CORUM) [PMID 17620012]; H3C7 (CORUM) [PMID 17620012]; H3C8 (CORUM) [PMID 17620012]; HNRNPU (CORUM) [PMID 17620012]; KPNA1 (CORUM) [PMID 14759373]; KPNA3 (CORUM) [PMID 14759373]; LMNB1 (CORUM) [PMID 17620012]; MCM2 (CORUM) [PMID 17620012]; MCM4 (CORUM) [PMID 17620012].
LMNA is in a complex with MCM6 (CORUM) [PMID 17620012]; NFYA (CORUM) [PMID 27793050]; NMI (CORUM) [PMID 17620012]; NPM1 (CORUM) [PMID 14759373]; PARP1 (CORUM) [PMID 14759373]; RB1 (CORUM) [PMID 17620012]; RBL2 (CORUM) [PMID 17620012]; SAP130 (CORUM) [PMID 17620012]; SPTAN1 (CORUM) [PMID 17620012]; TOP2A (CORUM) [PMID 14759373].